positive regulation of protein autoubiquitination
Saccharomyces cerevisiae S288C, Gene Ontology annotations

Any process that activates or increases the frequency, rate or extent of protein autoubiquitination.

Identifier: GO:1902499
Synonyms: positive regulation of protein auto-ubiquitination; positive regulation of protein auto-ubiquitinylation; positive regulation of protein autoubiquitinylation; positive regulation of protein self-ubiquitination; positive regulation of protein self-ubiquitinylation; up regulation of protein auto-ubiquitination
Parent terms: is a positive regulation of protein ubiquitination; is a regulation of protein autoubiquitination
Regulates: positively regulates protein autoubiquitination
Aspect: biological process
Evidence codes: IDA direct assay; IMP mutant phenotype

Genes annotated directly (7):
- BUB3 (Bub3p): involved in, IDA (has input CDC20) PMID:22940250
- MAD2 (spindle checkpoint protein MAD2): involved in, IDA (has input CDC20) PMID:22940250
- MAD3 (Mad3p): involved in, IDA (has input CDC20) PMID:22940250
- MND2 (Mnd2p): involved in, IDA (part of spindle assembly checkpoint signaling) PMID:22940250; IMP (has input CDC20) PMID:22940250
- PEX22 (ubiquitin-protein transferase activating protein PEX22): involved in, IDA (has input PEX4) PMID:25162638
- RUP1 (Rup1p): involved in, IDA PMID:24069405
- USA1 (Usa1p): involved in, IDA (has input HRD1) PMID:31713515
